Gene set: Anaplastic oligoastrocytoma
Species: Homo sapiens
Database: Enrichr library Rare Diseases GeneRIF ARCHS4 Predictions
Set type: genes associated with a disease
Resource: https://www.ncbi.nlm.nih.gov/gene/about-generif

Genes (200):
QKI, GANAB, SEC16A, PTMS, DAG1, KDM5C, KHSRP, NCOR2, ARHGAP35, SDF4, GNA12, CYFIP1, NOTCH2, MTCL2, DYNC1H1, CAVIN1, PKM, WNK1, CRTAP, STRN4, GCN1, PALM2AKAP2, APP, GALNT2, FLII,
AFAP1, PRRC2A, SPTBN1, LOXL2, AGRN, RAB11FIP3, RNF40, RAB35, SPTAN1, FSCN1, TBC1D9B, GPR107, BCAR1, MYOF, DVL3, MTSS2, GATAD2A, NACC1, KIRREL1, NT5E, YKT6, ZC3H7B, ACTN4, SLC12A4, TPM4,
ARHGEF17, DENND5A, CLIC4, TRIO, PHRF1, CHPF2, IRAK1, PIEZO1, SKI, U2AF2, GPC1, IPO7, CENPB, BCL9L, CNOT12, RPTOR, TTYH3, INF2, LMNB2, PTBP1, PCDHGC3, TRRAP, PVR, PTPA, CIC,
ANKRD52, MPRIP, VIM, SH3BP4, ZDHHC5, UPF1, UBA1, MYO1C, SMG5, PCNX3, ARHGAP23, TMEM63B, HNRNPUL1, CARM1, FRMD6, LRFN4, GTF3C1, MEGF8, PFKFB3, NDST1, INPPL1, FAM168B, RAI1, ARHGEF11, ADAM9,
PXDC1, TRIM28, MYH9, MRC2, FBXL19, CRIM1, LAMC1, NUMA1, NACC2, FAM168A, CTNNA1, SCARA3, LRRC59, EIF4G1, SLC4A2, ZSWIM4, INCENP, ERF, SUPT6H, ZBTB12, TIMP2, GRINA, SEPTIN9, PTPN11, PLXNA1,
LLGL1, LAMB2, CALR, PLEKHM2, PRPF8, SERPINH1, LMNA, SELENON, RAD23B, GNL1, DMPK, CCAR2, TAOK2, HCFC1, FKBP10, RHBDF1, EHD2, HUWE1, MLLT1, SYDE1, DAPK3, WDR1, PIP5K1A, USP5, ACTN1,
CLIP2, SEC61A1, TEAD1, HDLBP, AP3D1, SH3PXD2B, SLC39A7, MAP4, AKT1, ANLN, ECE1, AKT1S1, TNPO2, SCAF1, ZFP91, FLNA, SCRIB, MMP14, CLPTM1, DOCK1, PTPN23, TUBB6, LAMP1, ABL1, FGFRL1,
ARHGAP21, CD276, ATN1, GNB1, FUBP3, LZTS2, NIBAN2, CLTC, INTS1, PLXNB3, AP2B1, ITGB1, FOXM1, PLOD3, METRN, PXDN, BLTP2, NFE2L1, PRRC2B, CDC42BPB, NFIX, SLC7A1, CAPNS1, SBF1, SHC1
